Organism: Homo sapiens
Source: DrugCentral

Targets (19):
- HRH2 (histamine receptor H2): pKi 5.391; gpcr
- CHRM2 (cholinergic receptor muscarinic 2): pKi 6.359; gpcr
- HTR2C (5-hydroxytryptamine receptor 2C): pKi 7.076; gpcr
- HTR1A (5-hydroxytryptamine receptor 1A): pKi 5.839; gpcr
- DRD1 (dopamine receptor D1): pKi 6.361; gpcr
- CHRM3 (cholinergic receptor muscarinic 3): pKi 6.577; gpcr
- CHRM5 (cholinergic receptor muscarinic 5): pKi 7.73; gpcr
- ADRA2A (adrenoceptor alpha 2A): pKi 6.086; gpcr
- HTR6 (5-hydroxytryptamine receptor 6): pKi 6.276; gpcr
- ADRA1D (adrenoceptor alpha 1D): pKi 5.737; gpcr
- CHRM1 (cholinergic receptor muscarinic 1): pKi 7.016; gpcr
- HRH4 (histamine receptor H4): pIC50 4.68; gpcr
- DRD3 (dopamine receptor D3): pKi 6.176; gpcr
- ABCB1 (ATP binding cassette subfamily B member 1): transporter
- ADRA2B (adrenoceptor alpha 2B): pKi 6.489; gpcr
- CHRM4 (cholinergic receptor muscarinic 4): pKi 7.075; gpcr
- HRH1 (histamine receptor H1): antagonist; mechanism of action; pKi 9.509; gpcr
- HTR2A (5-hydroxytryptamine receptor 2A): pKi 8.047; gpcr
- HTR2B (5-hydroxytryptamine receptor 2B): pKi 7.538; gpcr

Compound: ketotifen
